Organism: Candida albicans SC5314
Source: Gene Ontology annotations
Aspect: biological process
Evidence codes: IBA biological aspect of ancestor; IEA electronic annotation

Genes annotated directly (4):
- EXO1 (Rad2 family nuclease): involved in, IBA
- RAD50 (MRX complex DNA-binding subunit): acts upstream of or within, IEA
- FUN30: involved in, IBA
- MRE11 (MRX complex nuclease subunit): acts upstream of or within, IEA

Further genes annotated to more specific terms (1):
SPO11

GO term: DNA double-strand break processing
The 5' to 3' exonucleolytic resection of the DNA at the site of the break to form a 3' single-strand DNA overhang.
Identifier: GO:0000729
Parent terms: is a DNA metabolic process; part of double-strand break repair
Child terms with annotated genes: meiotic DNA double-strand break processing (1)
